Organism: Homo sapiens
Source: Harmonizome dataset CTD Gene-Chemical Interactions
Set type: chemical
Association: gene-chemical associations by manual literature curation
Measurement: association by literature curation

Genes (10):
- ABCB11 (ATP binding cassette subfamily B member 11)
- AGT (angiotensinogen)
- AKT1 (AKT serine/threonine kinase 1)
- BCL2L1 (BCL2 like 1)
- CASP3 (caspase 3)
- NFKBIA (NFKB inhibitor alpha)
- PLCG1 (phospholipase C gamma 1)
- PRKAA1 (protein kinase AMP-activated catalytic subunit alpha 1)
- RPS6KB1 (ribosomal protein S6 kinase B1)
- SOD2 (superoxide dismutase 2)

Gene set: antimycin
Link: http://ctdbase.org/detail.go?type=chem&acc=C032456
